# MAFF (MAF bZIP transcription factor F)

Organism: Homo sapiens
Source: ChEA3, ARCHS4 co-expression library
Content: the 300 genes whose expression follows the factor's most closely across public RNA-seq samples

Co-expressed genes (300):
PRRG3, GMFB, FGF23, NEUROD2, KCNJ3, KCNJ2, ZNF302, RPS6KA6, RAB12, CNNM2, SINHCAFP3, NEDD4L, SHOX, RPSAP48, LCMT2, GDPGP1, NPM1P40, ATAD3C, IRF2BPL, STAG2, GPR85, CD47, SPG7, HEPACAM, TNFSF13B,
PDGFA, PLEKHA3, ZNF688, CT45A2, USP8, SLITRK5, RPL24, GPM6A, BTBD7P1, LPAR4, KCNJ15, PAQR7, CACNA1D, SLITRK4, ZNF26, PPARA, HNRNPA1P54, LRAT, DNMT3A, LRRC69, BCDIN3D, LIPH, KLLN, ELOC, WT1,
WIPF2, MATR3, PCDHB1, MARVELD2, AHDC1, ZNF414, ZC3H8, NDUFV3, ZNG1C, SPATA4, ZNF121, CACNA1A, NABP1, PSG2, SDC3, HLA-DQA1, HMGN1P14, HS3ST1, EMX2, ARID3A, TXN, DCUN1D3, HTATSF1P1, BTBD9, MT2A,
ZNHIT1, TTC28, DOCK7, SENP2, FADS3, BMPR1B, NTNG1, RPL26L1, PLD5, MTHFD2P1, BTN3A2, DNASE1, SNX22, RPLP0P2, HNRNPA1P40, SLC60A2P1, CT45A5, CADM1, BPNT1, HYPK, EYA1, OXA1L, CT45A3, RNF215, STK33P1,
FOXP1, RAD54L2, ALG14, AP1M1, LRRC37A, PDE11A, HSPA4, SLC2A4, RBX1, SPATA17, TTC7B, FAM184B, LYPD4, COX17, MIX23, PPIAL4G, GON4L, PTGIR, GJD2, DPP6, SULT1A1, NEGR1, PGBD4, PARD6B, LMOD3,
MAVS, GTF2H5, S100A2, APOOL, CCNI2, ERCC4, DPPA4, TRIM13, FBXL18, RBM22P2, UBTFL9, RNF122, CYP3A5, RPGRIP1, S1PR2, RSRC1, NOL7, PPM1N, TIMM50, CEP43, TXNDC17, UACA, ACOT13, CPEB1, INHBB,
RPS3AP46, PCDHGA10, TTC39C, PGM5P2, MARVELD3, MRPS23, SLC25A48, UQCRQ, ZNG1E, RPS15AP38, WNT3, EIF5AL1, NOG, RIC8B, MT-CO1, MAB21L3, SEC62, BAP1, FAM124A, EEF1A1P31, CIMIP2A, NEUROD1, TRIM72, NAALADL2, COX20,
TSLIG1, SPINK9, LIN52, MYO10, GPR35, CNTLN, RPS27L, RNF168, SYT14, SCAND2P, PDZD7, NSRP1, ADAMTSL3, NEK8, TMOD3, SCUBE1, CLIP1, SIX3, RHD, USF1, LENG9, SEC61G, ZSWIM1, APOBEC3D, GANAB,
FLVCR1, SCLY, ATP5F1B, UQCR10, RPL34, FOXD2, ATP5PF, SUZ12P1, YIPF4, MAST4, PIAS2, RPL37P6, MSX1, MACC1, RPN1, METTL21A, CRIPT, PITX1, TRIM41, GABBR2, RPL31P11, EI24, EMP2, MICOS10, METTL2A,
PLCE1, SLIRP, NACA4P, PCNX2, MRPL57, DAW1, GRAMD4P3, ZBTB20, GPLD1, SAG, CELF4, CCT7, PRICKLE4, COX7B, RILPL1, EIF5B, RNF24, COA8, ZNF333, MYO15A, RAD52, PRPF8, GATA4, EIF4B, ME2,
RPL29, TFAP4, CWC15, CCDC175, BLTP2, RPL21P131, MMAB, NDUFB6, ZBTB8A, SMG5, PCDH9, RPL35, RPL24P2, CNR2, RO60, SND1, ALDOA, ATP5MG, HOXB7, CLDN11, ARHGEF26, SPRR2F, CELF5, VRK3, CENATAC,
TIMM8B, SSH1, SEC61A1, EME1, MYO9A, SREK1IP1, SRRM1, PRRC2A, NME7, CHST5, MGST3, DMAC2L, SCYL3, UBA1, MARCKSL1P2, LPIN3, ANKRD26, GBP1P1, HMGB1P5, CMC2, HOOK3, CACNG2, UBE2W, LRTM1, P2RX5-TAX1BP3
